Phenotype: chemical compound accumulation: increased (L-methionine S-oxide)
Species: Saccharomyces cerevisiae S288C
Database: Saccharomyces Genome Database phenotype annotations
Parent terms: is a chemical compound accumulation: increased

Genes whose perturbation gives this phenotype (1):
- MXR1 (peptide-methionine-S-sulfoxide reductase): null, classical genetics PMID:9275166
